# visual learning

Organism: Mus musculus
Source: Gene Ontology annotations
Aspect: biological process
Evidence codes: IDA direct assay; IEA electronic annotation; IGI genetic interaction; IMP mutant phenotype; ISO sequence orthology; ISS sequence or structural similarity

Any process in an organism in which a change in behavior of an individual occurs in response to repeated exposure to a visual cue.

Genes annotated directly (67):
- Abca7 (ATP-binding cassette, sub-family A member 7): involved in, IMP PMID:27030769
- Abl2 (ABL proto-oncogene 2, non-receptor tyrosine kinase): acts upstream of or within, IGI with Itgb1 PMID:22357865
- Adam2 (a disintegrin and metallopeptidase domain 2): acts upstream of or within, IMP PMID:16504143
- Adra1b (adrenergic receptor, alpha 1b): acts upstream of or within, IMP PMID:11222061
- Ap1s2 (adaptor-related protein complex 1, sigma 2 subunit): acts upstream of or within, IMP PMID:20203623
- Apbb1 (amyloid beta precursor protein binding family B member 1): acts upstream of or within, IMP PMID:14689444
- App (amyloid beta precursor protein): acts upstream of or within, IMP PMID:10338291
- Atp1a2 (ATPase, Na+/K+ transporting, alpha 2 polypeptide): acts upstream of or within, IMP PMID:17234593
- Atp1a3 (ATPase, Na+/K+ transporting, alpha 3 polypeptide): acts upstream of or within, IMP PMID:17234593; IDA PMID:26463346; IMP PMID:26463346; IMP PMID:26501181; 1 more
- Atxn1 (ataxin 1): acts upstream of or within, IMP PMID:20628574; IMP PMID:9651231
- B4galt2 (UDP-Gal:betaGlcNAc beta 1,4- galactosyltransferase, polypeptide 2): acts upstream of or within, IMP PMID:19265195
- Braf (B-Raf proto-oncogene, serine/threonine kinase): acts upstream of or within, IMP PMID:16342120
- Cacna1c (calcium channel, voltage-dependent, L type, alpha 1C subunit): acts upstream of or within, IMP PMID:16251435
- Cacna1e (calcium channel, voltage-dependent, R type, alpha 1E subunit): acts upstream of or within, IMP PMID:11263998
- Cdk5 (cyclin dependent kinase 5): acts upstream of or within, IMP PMID:17529984
- Chrd (chordin): involved in, IMP PMID:17634368
- Chrnb2 (cholinergic receptor nicotinic beta 2 subunit): acts upstream of or within, IMP PMID:10064590; IMP PMID:12876201 | involved in, ISO
- Ckap5 (cytoskeleton associated protein 5): acts upstream of or within, IMP PMID:23936366
- Cntnap3 (contactin associated protein-like 3): acts upstream of or within, IMP PMID:31150793
- Comt (catechol-O-methyltransferase): acts upstream of or within, IMP PMID:24509724; IMP PMID:27388330
- Ctns (cystinosis, nephropathic): acts upstream of or within, IMP PMID:17977621
- Dbh (dopamine beta hydroxylase): acts upstream of or within, IMP PMID:9189272
- Dcdc2a (doublecortin domain containing 2a): acts upstream of or within, IMP PMID:21883923
- Ddhd2 (DDHD domain containing 2): acts upstream of or within, IMP PMID:25267624
- Deaf1 (DEAF1, transcription factor): involved in, IMP PMID:24726472
- Drd1 (dopamine receptor D1): acts upstream of or within, IMP PMID:10585522; IMP PMID:10884517; IMP PMID:15684065; IMP PMID:9692749
- Drd2 (dopamine receptor D2): acts upstream of or within, IMP PMID:12097513
- Drd3 (dopamine receptor D3): acts upstream of or within, IMP PMID:12097513
- Foxb1 (forkhead box B1): involved in, IMP PMID:15654859
- Ghrl (ghrelin): acts upstream of or within, ISO
- Grin1 (glutamate receptor, ionotropic, NMDA1 (zeta 1)): acts upstream of or within, IMP PMID:10818139; IMP PMID:16611824; IMP PMID:17313573; IMP PMID:8980238; 2 more
- Grin2a (glutamate receptor, ionotropic, NMDA2A (epsilon 1)): acts upstream of or within, IMP PMID:7816096
- Hif1a (hypoxia inducible factor 1, alpha subunit): acts upstream of or within, IMP PMID:12972594
- Hmgcr (3-hydroxy-3-methylglutaryl-Coenzyme A reductase): acts upstream of or within, IGI with Nf1 PMID:16271875
- Hrh1 (histamine receptor H1): acts upstream of or within, IMP PMID:17145090
- Hrh2 (histamine receptor H2): acts upstream of or within, IMP PMID:17145090
- Htt (huntingtin): acts upstream of or within, IMP PMID:7774020
- Idua (iduronidase, alpha-L): acts upstream of or within, IMP PMID:18022143
- Ift20 (intraflagellar transport 20): acts upstream of or within, IMP PMID:21734285
- Itgb1 (integrin beta 1 (fibronectin receptor beta)): acts upstream of or within, IGI with Abl2 PMID:22357865; IMP PMID:22357865
- Kmt2a (lysine (K)-specific methyltransferase 2A): acts upstream of or within, IMP PMID:25834037
- Kras (Kras proto-oncogene, GTPase): acts upstream of or within, IGI with Nf1 PMID:11793011
- Lrrn4 (leucine rich repeat neuronal 4): acts upstream of or within, IMP PMID:15870286
- Mecp2 (methyl CpG binding protein 2): acts upstream of or within, IMP PMID:16399702
- Meis2 (Meis homeobox 2): acts upstream of or within, IMP PMID:25834037
- Ndrg4 (N-myc downstream regulated gene 4): involved in, IMP PMID:21636852
- Neto1 (neuropilin (NRP) and tolloid (TLL)-like 1): involved in, IMP PMID:19243221
- Nf1 (neurofibromin 1): acts upstream of or within, IMP PMID:11279521; IGI with Kras PMID:11793011; IMP PMID:11793011; IGI with Hmgcr PMID:16271875; 1 more
- Nlgn3 (neuroligin 3): acts upstream of or within, IMP PMID:17823315
- Nog (noggin): involved in, IMP PMID:17634368; ISO
- Nps (neuropeptide S): acts upstream of or within, IDA PMID:19429110
- Pde1b (phosphodiesterase 1B, Ca2+-calmodulin dependent): acts upstream of or within, IMP PMID:12077213; IGI with Ppp1r1b PMID:17010100
- Pde8b (phosphodiesterase 8B): acts upstream of or within, IMP PMID:22925203
- Pianp (PILR alpha associated neural protein): acts upstream of or within, IMP PMID:31511635
- Pln (phospholamban): involved in, IMP PMID:38493225
- Ppp1r1b (protein phosphatase 1, regulatory inhibitor subunit 1B): acts upstream of or within, IGI with Pde1b PMID:17010100
- Rgs14 (regulator of G-protein signaling 14): involved in, ISS; ISO; IEA
- Ric8a (RIC8 guanine nucleotide exchange factor A): acts upstream of or within, IMP PMID:16221497
- Sct (secretin): acts upstream of or within, IMP PMID:21159798
- Slc7a11 (solute carrier family 7 (cationic amino acid transporter, y+ system), member 11): acts upstream of or within, IMP PMID:21490221; IMP PMID:24548853
- Syngap1 (synaptic Ras GTPase activating protein 1 homolog (rat)): acts upstream of or within, IMP PMID:12427827
- Synpo (synaptopodin): involved in, IMP PMID:12928494
- Tafa2 (TAFA chemokine like family member 2): involved in, IMP PMID:30137205
- Tanc1 (tetratricopeptide repeat, ankyrin repeat and coiled-coil containing 1): acts upstream of or within, IMP PMID:21068316
- Ttc36 (tetratricopeptide repeat domain 36): acts upstream of or within, IMP PMID:31537781
- Tuba1a (tubulin, alpha 1A): involved in, IMP PMID:17218254
- Zzef1 (zinc finger, ZZ-type with EF hand domain 1): acts upstream of or within, IMP PMID:25709106; IMP PMID:33158444

Genes annotated directly: involved in, ISO (8):
Abcc8, Cck, Crhr1, Drd5, Mtor, Nptn, Nts, Sgk1

Genes annotated directly: involved in, ISO; IEA (4):
Creb1, Kit, Pias1, Rag1

Identifier: GO:0008542
Parent terms: is a visual behavior; is a associative learning
